GO term: cellular response to camptothecin
Species: Mus musculus
Database: Gene Ontology annotations
Description: Any process that results in a change in state or activity of a cell (in terms of movement, secretion, enzyme production, gene expression, etc.) as a result of a camptothecin stimulus.
Identifier: GO:0072757
Synonyms: cellular response to CPT
Parent terms: is a cellular response to alkaloid; is a cellular response to alcohol; is a response to camptothecin
Aspect: biological process
Evidence codes: IEA electronic annotation; IGI genetic interaction; IMP mutant phenotype; ISO sequence orthology; ISS sequence or structural similarity

Genes annotated directly (6):
- Spidr (scaffolding protein involved in DNA repair): involved in, ISS; IEA; ISO
- Rad51 (RAD51 recombinase): involved in, ISS; IEA; ISO
- Blm (Bloom syndrome, RecQ like helicase): involved in, ISS; ISO
- Fancb (Fanconi anemia, complementation group B): acts upstream of or within, IGI with Recql5 PMID:25520194
- Recql5 (RecQ protein-like 5): acts upstream of or within, IGI with Fancb PMID:25520194; IMP PMID:25520194
- Nedd8 (neural precursor cell expressed, developmentally down-regulated gene 8): involved in, ISO; IEA
